cleavage in ITS2 between 5.8S rRNA and LSU-rRNA of tricistronic rRNA transcript (SSU-rRNA, 5.8S rRNA, LSU-rRNA)
Gallus gallus, Gene Ontology annotations

Endonucleolytic cleavage within ITS2 between the 5.8S rRNA and the LSU-rRNA of an rRNA molecule originally produced as a tricistronic rRNA transcript that contained the Small SubUnit (SSU) rRNA, the 5.8S rRNA, and the Large SubUnit (LSU) rRNA, in that order, from 5' to 3' along the primary transcript.

Identifier: GO:0000448
Synonyms: cleavage in ITS2 of tricistronic rRNA transcript to separate 5.8S and LSU rRNAs (SSU-rRNA, 5.8S rRNA, LSU-rRNA)
Parent terms: is a endonucleolytic cleavage of tricistronic rRNA transcript (SSU-rRNA, 5.8S rRNA, LSU-rRNA); part of maturation of LSU-rRNA from tricistronic rRNA transcript (SSU-rRNA, 5.8S rRNA, LSU-rRNA); part of maturation of 5.8S rRNA from tricistronic rRNA transcript (SSU-rRNA, 5.8S rRNA, LSU-rRNA)
Aspect: biological process
Evidence codes: IBA biological aspect of ancestor; IEA electronic annotation

Genes annotated directly (3):
- BOP1 (block of proliferation 1): involved in, IEA
- NOL9 (nucleolar protein 9): involved in, IBA
- RPL37 (ribosomal protein L37): involved in, IBA
